GO term: regulation of septum digestion after cytokinesis
Species: Schizosaccharomyces pombe
Database: Gene Ontology annotations
Description: Any process that modulates the rate, frequency or extent of the process of physically separating the septal cell wall material by enzymatic digestion, that occurs after daughter cells are separated by cytokinesis.
Identifier: GO:0010590
Synonyms: regulation of mitotic cytokinetic cell separation
Parent terms: is a regulation of cellular process
Regulates: regulates septum digestion after cytokinesis
Child terms with annotated genes: positive regulation of septum digestion after cytokinesis (2)
Aspect: biological process
Evidence codes: IMP mutant phenotype

Genes annotated directly (1):
- rho3 (Rho family GTPase Rho3): involved in, IMP PMID:12930742

Further genes annotated to more specific terms (2):
gef3, rho4
